Organism: Homo sapiens
Source: Harmonizome dataset GO Biological Process Annotations 2023
Set type: biological process
Association: gene-biological process associations from curated gene annotations
Measurement: association by literature curation

Genes (87):
ZFP36L1, SMARCB1, SMARCC1, PSME2, PPP2CA, NEK6, ANLN, CDK7, ID2, UBD, CDKN1A, PPP1R9B, PBRM1, CDK4, CCNH, CDK6, CDC6, PLK5, KNTC1, ACTL6A, CDKN2C, CDC14B, ERCC3, SMARCE1, NPM2,
APLP2, PLK1, BCL7A, TFAP4, SMARCA4, KLHL18, RIOK2, MAP3K20, HECW2, DDB1, ARID1B, ACTB, DPF3, ERCC2, XPC, KCNH5, NEK11, CDKN2B, TMEM14B, DPF1, ARID2, SMARCD3, SMARCD2, CDKN1B, SMARCA2,
AMBRA1, ACTL6B, TM4SF5, SMARCD1, PTPN6, MNAT1, E2F1, APPL1, PHF10, BRD7, CDK2, PSME3, CENPF, CUL3, ARID1A, UBE2C, DPF2, CDK3, BCL7C, CDC23, SIRT2, BCL7B, CDC14A, ZW10, INO80,
MAD2L1BP, AURKA, KIF14, CDKN2A, ZFP36L2, CENPE, SMARCC2, RGCC, PKD1, CDC14C, PSME1, CDKN2D

Gene set: regulation of mitotic cell cycle phase transition
Any process that modulates the frequency, rate or extent of mitotic cell cycle phase transition. (Gene Ontology, GO_1901990)
Link: http://amigo.geneontology.org/amigo/term/GO_1901990
